tRNA wobble adenosine to inosine editing
Sus scrofa, Gene Ontology annotations

The process in which an adenosine at position 34 of a tRNA is post-transcriptionally converted to inosine. The wobble nucleoside of the tRNA sequence  (position 34) corresponds to the first position of the anticodon.

Identifier: GO:0002100
Parent terms: is a tRNA wobble base modification; is a adenosine to inosine editing
Aspect: biological process
Evidence codes: IBA biological aspect of ancestor; IEA electronic annotation

Genes annotated directly (1):
- ADAT2 (adenosine deaminase tRNA specific 2): involved in, IEA; IBA
